Organism: Xenopus tropicalis
Source: Xenbase phenotype annotations

Genes whose perturbation gives this phenotype (1):
- ing5 (inhibitor of growth family member 5): morpholino injection PMID:17112317

Phenotype: obsolete abnormally edematous dorsal fin
Identifier: XPO:0115658
